T helper 17(Th17) cell, Lymph node, Hodgkin Lymphoma
Homo sapiens, CellMarker 2.0

Cell Ontology: CL:0000899
Papers: Single-Cell Transcriptome Analysis Reveals Disease-Defining T-cell Subsets in the Tumor Microenvironment of Classic Hodgkin Lymphoma. Cancer discovery 2019 (PMID 31857391)
Tissue: Lymph node
Condition: Hodgkin Lymphoma

Marker genes (2):
- CCR4 (C-C motif chemokine receptor 4): experiment (PMID 31857391)
- KLRB1 (killer cell lectin like receptor B1): reported as CD161; experiment (PMID 31857391)
